# D-sorbitol biosynthetic process

Organism: Drosophila melanogaster
Source: Gene Ontology annotations
Aspect: biological process
Evidence codes: IGI genetic interaction

The chemical reactions and pathways resulting in the formation of sorbitol (D-glucitol), one of the ten stereoisomeric hexitols. It can be derived from glucose by reduction of the aldehyde group.

Genes annotated directly (2):
- Akr1B (Aldo-keto reductase 1B): involved in, IGI with CG10638 PMID:35687590
- CG10638 (uncharacterized protein): involved in, IGI with Akr1B PMID:35687590

Identifier: GO:0006061
Synonyms: sorbitol anabolism; sorbitol biosynthesis; sorbitol formation; sorbitol synthesis
Parent terms: is a D-sorbitol metabolic process; is a hexitol biosynthetic process
